Disease: nephrogenic diabetes insipidus type 2
Species: Rattus norvegicus
Database: Rat Genome Database disease ontology annotations
Description: A nephrogenic diabetes insipidus that is characterized by the inability of the renal collecting ducts to absorb water in response to antidiuretic hormone and that has material basis in heterozygous, homozygous, or compound heterozygous mutation in the gene encoding the aquaporin-2 water channel (AQP2), which maps to chromosome 12q13.
Identifier: DOID:0081061
Synonyms: AQP2-RELATED DISORDER; autosomal nephrogenic diabetes insipidus; autosomal nephrogenic diabetes insipidus-2; NDI2; Nephrogenic Diabetes Insipidus 2; Nephrogenic Diabetes Insipidus, Type II
Parent terms: is a autosomal dominant disease; is a autosomal recessive disease; is a nephrogenic diabetes insipidus
Evidence codes: ISO sequence orthology; ISS sequence or structural similarity

Genes annotated directly (1):
- Aqp2 (aquaporin 2): ISO from OMIM; ISO from ClinVar PMID:10564236; ISS from MouseDO
